Organism: Xenopus tropicalis
Source: Alliance of Genome Resources disease annotations
Evidence codes: IEA electronic annotation

Associated genes (1):
- zfhx3 (zinc finger homeobox 3): marker via orthology, IEA based on ZFHX3 (Hsa)

Further genes annotated to more specific terms (2):
- gli1 (GLI family zinc finger 1)
- smo (smoothened, frizzled class receptor)

Disease: tubular adenocarcinoma
An adenocarcinoma that derives from epithelial cells originating in glandular tissue. The tumor has branched angular tubules embedded in a loose fibrous stroma.
Identifier: DOID:4929
Synonyms: tubular adenocarcinomas; tubular carcinoma; tubular carcinomas
Parent terms: is a adenocarcinoma
Child terms with annotated genes: gastric tubular adenocarcinoma (2)
